Babyrousa babyrussa: curated Gene Ontology annotations
Source: UniProt-GOA
Evidence codes: ISS sequence or structural similarity

calcium ion binding (molecular function, GO:0005509)
- ppp3cb (Serine/threonine-protein phosphatase): enables, ISS

calmodulin binding (molecular function, GO:0005516)
- ppp3cb: enables, ISS

enzyme binding (molecular function, GO:0019899)
- ppp3cb: enables, ISS

protein phosphatase 2B binding (molecular function, GO:0030346)
- ppp3cb: enables, ISS

calcineurin-mediated signaling (biological process, GO:0097720)
- ppp3cb: involved in, ISS

calcineurin complex (cellular component, GO:0005955)
- ppp3cb: part of, ISS

mitochondrial inner membrane (cellular component, GO:0005743)
- MT-CYB (Cytochrome b): located in, ISS
